Organism: Homo sapiens
Source: Gene Ontology annotations
Aspect: biological process
Evidence codes: IBA biological aspect of ancestor; IDA direct assay; IEA electronic annotation; ISS sequence or structural similarity

Genes annotated directly (9):
- BRAF (B-Raf proto-oncogene, serine/threonine kinase): involved in, IDA PMID:23010278
- C2CD5 (C2 calcium dependent domain containing 5): involved in, ISS; IBA
- C3 (complement C3): involved in, IDA PMID:15833747; IDA PMID:9059512
- CLIP3 (CAP-Gly domain containing linker protein 3): involved in, ISS; IEA
- GH1 (growth hormone 1): acts upstream of or within, IDA PMID:9144201
- NR4A3 (nuclear receptor subfamily 4 group A member 3): involved in, IDA PMID:24022864
- PTPRM (protein tyrosine phosphatase receptor type M): involved in, IDA PMID:10753936
- SMIM43 (small integral membrane protein 43): involved in, IEA
- ZDHHC7 (zDHHC palmitoyltransferase 7): involved in, IDA PMID:28057756

Further genes annotated to more specific terms (31):
- NFE2L2 (NFE2 like bZIP transcription factor 2)
- ARPP19 (cAMP regulated phosphoprotein 19)
- ADIPOQ (adiponectin, C1Q and collagen domain containing)
- RAP1A (RAP1A, member of RAS oncogene family)
- PRKCI (protein kinase C iota)
- IRS1 (insulin receptor substrate 1)
- ITLN1 (intelectin 1)
- PTPN11 (protein tyrosine phosphatase non-receptor type 11)
- OPN3 (opsin 3)
- IGF1 (insulin like growth factor 1)
- ERFE (erythroferrone)
- INSR (insulin receptor)
- SORBS1 (sorbin and SH3 domain containing 1)
- APPL1 (adaptor protein, phosphotyrosine interacting with PH domain and leucine zipper 1)
- FGF19 (fibroblast growth factor 19)
- RHOQ (ras homolog family member Q)
- FGF21 (fibroblast growth factor 21)
- CAPN10 (calpain 10)
- CREBL2 (cAMP responsive element binding protein like 2)
- POU4F2 (POU class 4 homeobox 2)
- C1QTNF12 (C1q and TNF related 12)
- MIR223 (microRNA 223)
- INS (insulin)
- PTH (parathyroid hormone)
- PIK3R1 (phosphoinositide-3-kinase regulatory subunit 1)
- OSBPL8 (oxysterol binding protein like 8)
- IRS2 (insulin receptor substrate 2)
- AKT2 (AKT serine/threonine kinase 2)
- CLTCL1 (clathrin heavy chain like 1)
- AKT1 (AKT serine/threonine kinase 1)
- OCLN (occludin)

GO term: positive regulation of D-glucose transmembrane transport
Any process that increases the frequency, rate or extent of glucose transport across a membrane. Glucose transport is the directed movement of the hexose monosaccharide glucose into, out of or within a cell, or between cells, by means of some agent such as a transporter or pore.
Identifier: GO:0010828
Synonyms: positive regulation of glucose transmembrane transport
Parent terms: is a regulation of D-glucose transmembrane transport; is a positive regulation of transmembrane transport
Regulates: positively regulates D-glucose transmembrane transport
Child terms with annotated genes: positive regulation of D-glucose import across plasma membrane (31)
